# positive regulation of G2/M transition of mitotic cell cycle

Organism: Macaca mulatta
Source: Gene Ontology annotations
Aspect: biological process
Evidence codes: IBA biological aspect of ancestor; IEA electronic annotation

Any signaling pathway that activates or increases the activity of a cell cycle cyclin-dependent protein kinase to modulate the switch from G2 phase to M phase of the mitotic cell cycle.

Genes annotated directly (4):
- CDC25A (cell division cycle 25A): involved in, IBA; IEA
- CDC25B (cell division cycle 25B): involved in, IBA; IEA
- CDC25C (cell division cycle 25C): involved in, IBA
- FBXO5 (F-box protein 5): involved in, IBA; IEA

Genes annotated directly: involved in, IEA (15):
CCNB1, CCND1, CDC7, CDK1, CDK4, DBF4B, DTL, RAB11A, RAD51B, RAD51C, RCC2, RRM1, RRM2B, STOX1, VPS4B

Identifier: GO:0010971
Synonyms: positive regulation of mitotic entry
Parent terms: is a regulation of G2/M transition of mitotic cell cycle; is a positive regulation of mitotic cell cycle phase transition; is a positive regulation of cell cycle G2/M phase transition
Regulates: positively regulates G2/M transition of mitotic cell cycle
